Therapeutic Target Database, clinical trial target

Drugs by highest clinical status
Phase 1: NU-206 (modulator)

Function: Upon binding to LGR4-6 (LGR4, LGR5 or LGR6), LGR4-6 associate with phosphorylated LRP6 and frizzled receptors that are activated by extracellular Wnt receptors, triggering the canonical Wnt signaling pathway to increase expression of target genes. Also regulates the canonical Wnt/beta-catenin-dependent pathway and non-canonical Wnt signaling by acting as an inhibitor of ZNRF3, an important regulator of the Wnt signaling pathway. Acts as a ligand for frizzled FZD8 and LRP6. May negatively regulate the TGF-beta pathway. Has a essential roles in ovary determination. Regulates Wnt signaling by antagonizing DKK1/KREM1-mediated internalization of LRP6 through an interaction with KREM1. Activator of the canonical Wnt signaling pathway by acting as a ligand for LGR4-6 receptors.
Synonyms: hRspo1; R-spondin-1
Gene: RSPO1
Target: Roof plate-specific spondin-1 (RSPO1)
